Organism: Candida dubliniensis CD36
Source: Gene Ontology annotations
Aspect: cellular component
Evidence codes: IEA electronic annotation

Genes annotated directly (2):
- ANP1 (Anp1p): part of, IEA
- MNN9 (mannosyltransferase complex subunit): part of, IEA

GO term: mannan polymerase II complex
A complex with alpha-(1->6)-mannosyltransferase activity, located in the cis Golgi membrane; adds mannan to N-linked glycans on proteins as part of the elongation of alpha 1,6-linked Man backbone. In S. cerevisiae, contains Mnn9p, Anp1p, Mnn10p, Mnn11p, and Hoc1p.
Identifier: GO:0140497
Parent terms: is a mannan polymerase complex
